# plasma membrane (part 6 of 7)

Organism: Mus musculus
Source: Gene Ontology annotations
Aspect: cellular component
Further genes annotated only to more specific terms: 619
Evidence codes: EXP inferred from experiment; IBA biological aspect of ancestor; IC inferred by curator; IDA direct assay; IEA electronic annotation; IGI genetic interaction; IMP mutant phenotype; IPI physical interaction; ISA sequence alignment; ISM sequence model; ISO sequence orthology; ISS sequence or structural similarity; NAS non-traceable author statement; TAS traceable author statement

The membrane surrounding a cell that separates the cell from its external environment. It consists of a phospholipid bilayer and associated proteins.

Genes annotated directly, continued:
- Tspan15: is active in, IBA | located in, IDA PMID:30463011; IEA; ISO
- Tspan2: is active in, IBA | located in, IDA (part of fibroblast) PMID:20215345
- Tspan33: is active in, IBA | located in, EXP PMID:30463011; IEA; ISO
- Tspo2: located in, ISS (part of erythrocyte); ISS; IEA; ISO
- Ttyh1: is active in, IBA | located in, IDA PMID:31138989; EXP PMID:36042377; IEA; ISO
- Ttyh2 (tweety family member 2): is active in, IBA | located in, IMP PMID:31138989; IDA PMID:36042377; IEA; ISO
- Ttyh3: is active in, IBA | located in, IDA PMID:36042377; IEA; ISO
- Tuba1a: is active in, IDA PMID:19056362
- Tulp3: located in, IEA; ISO; ISO PMID:28154160
- Tyk2: located in, NAS PMID:11114383; NAS PMID:8943050; ISO
- Tyrobp: is active in, ISO | located in, EXP PMID:9647200; TAS; ISS; IEA; 1 more
- Uchl1: colocalizes with, ISO
- Ugt1a1: located in, IDA PMID:12951053
- Ulbp1: located in, IDA (part of T cell) PMID:12645935; ISO
- Umod (uromodulin): is active in, IDA PMID:22237754
- Unc13b: is active in, IBA | located in, ISS; ISO
- Unc5a: is active in, IBA | located in, EXP PMID:28202721; TAS; ISS; IEA; 1 more
- Unc5b: is active in, IBA | located in, EXP PMID:19492039; EXP PMID:21673655; EXP PMID:25374360; TAS; 2 more
- Unc5c: is active in, IBA | located in, IDA PMID:10964959; EXP PMID:22405201; TAS; IEA; 1 more
- Unc5d: is active in, IBA | located in, EXP PMID:21216843; EXP PMID:21673655; EXP PMID:26235030; IEA; 1 more
- Unc93a: is active in, ISS; IBA; ISO | located in, IEA; ISO
- Upk1a (uroplakin 1A): is active in, IBA | located in, ISS
- Ush1c: is active in, IBA | located in, IDA (part of epithelial cell; part of lung) PMID:15461667; IDA (part of epithelial cell; part of metanephros) PMID:15461667; IDA (part of epithelial cell; part of pancreas) PMID:15461667; IDA (part of epithelial cell; part of cochlea) PMID:15461667; 2 more
- Ush1g: located in, EXP PMID:21436032; IEA
- Vamp2: is active in, IBA | located in, IDA PMID:18505797; IDA PMID:21828338; ISS; IEA; 1 more
- Vamp3: is active in, IBA | located in, IDA PMID:18505797; IDA PMID:20057356; IDA PMID:26629404
- Vamp5: is active in, IBA | located in, IDA PMID:12682051; IDA PMID:9725904; IEA
- Vamp8: is active in, IBA | located in, EXP PMID:22118466; IEA; ISO
- Vangl2: is active in, IBA | located in, IDA (part of neurecto-epithelial cell) PMID:16962386; IDA PMID:20215345; IDA PMID:24302887; TAS; 1 more
- Vasn: is active in, IBA | located in, IDA (part of fibroblast) PMID:21658601
- Vasp: is active in, IDA PMID:24076653; IBA | located in, IEA; ISO
- Vav2: located in, IDA PMID:15728722
- Vav3: is active in, IBA | located in, IDA PMID:15728722
- Vcl: is active in, IBA | located in, IDA (part of cardiac muscle cell; part of left ventricle cardiac muscle) PMID:16481394; IDA PMID:30516436; IEA
- Vdac1: is active in, IBA | located in, EXP PMID:10716730; ISS; IEA; ISO
- Vezt: is active in, IBA | located in, IDA PMID:16199027; IEA; ISO
- Vim: is active in, IBA | located in, IDA (part of secondary lens fiber) PMID:18178558; IDA PMID:19029034; IEA
- Vmn1r16 (vomeronasal 1 receptor 16): is active in, IBA | located in, IEA; ISS PMID:11802169
- Vmn1r17: is active in, IBA | located in, IEA; ISS PMID:11802169
- Vmn1r18: is active in, IBA | located in, IEA; ISS PMID:11802169
- Vmn1r185: is active in, IBA | located in, IEA; ISS PMID:11802169
- Vmn1r188: is active in, IBA | located in, IEA; ISS PMID:11802169
- Vmn1r189: is active in, IBA | located in, IEA; ISS PMID:11802169
- Vmn1r19: is active in, IBA | located in, IEA; ISS PMID:11802169
- Vmn1r191: is active in, IBA | located in, IEA; ISS PMID:11802169
- Vmn1r192: is active in, IBA | located in, IEA; ISS PMID:11802169
- Vmn1r193: is active in, IBA | located in, IEA; ISS PMID:11802169
- Vmn1r195: is active in, IBA | located in, IEA; ISS PMID:11802169
- Vmn1r196: is active in, IBA | located in, IEA; ISS PMID:11802169
- Vmn1r197: is active in, IBA | located in, IEA; ISS PMID:11802169
- Vmn1r198: is active in, IBA | located in, IEA; ISS PMID:11802169
- Vmn1r199: is active in, IBA | located in, IEA; ISS PMID:11802169
- Vmn1r200 (vomeronasal 1 receptor 200): is active in, IBA | located in, IEA; ISS PMID:11802169
- Vmn1r201: is active in, IBA | located in, IEA; ISS PMID:11802169
- Vmn1r202: is active in, IBA | located in, IEA; ISS PMID:11802169
- Vmn1r203: is active in, IBA | located in, IEA; ISS PMID:11802169
- Vmn1r205: is active in, IBA | located in, IEA; ISS PMID:11802169
- Vmn1r206: is active in, IBA | located in, IEA; ISS PMID:11802169
- Vmn1r208: is active in, IBA | located in, IEA; ISS PMID:11802169
- Vmn1r21 (vomeronasal 1 receptor 21): is active in, IBA | located in, IEA; ISS PMID:11802169
- Vmn1r210: is active in, IBA | located in, IEA; ISS PMID:11802169
- Vmn1r211: is active in, IBA | located in, IEA; ISS PMID:11802169
- Vmn1r212: is active in, IBA | located in, IEA; ISS PMID:11802169
- Vmn1r213: is active in, IBA | located in, IEA; ISS PMID:11802169
- Vmn1r214 (vomeronasal 1 receptor 214): is active in, IBA | located in, IEA; ISS PMID:11802169
- Vmn1r215: is active in, IBA | located in, IEA; ISS PMID:11802169
- Vmn1r217: is active in, IBA | located in, IEA; ISS PMID:11802169
- Vmn1r218: is active in, IBA | located in, IEA; ISS PMID:11802169
- Vmn1r219 (vomeronasal 1 receptor 219): is active in, IBA | located in, IEA; ISS PMID:11802169
- Vmn1r22: is active in, IBA | located in, IEA; ISS PMID:11802169
- Vmn1r220: is active in, IBA | located in, IEA; ISS PMID:11802169
- Vmn1r222: is active in, IBA | located in, IEA; ISS PMID:11802169
- Vmn1r225: is active in, IBA | located in, IEA; ISS PMID:11802169
- Vmn1r226: is active in, IBA | located in, IEA; ISS PMID:11802169
- Vmn1r227: is active in, IBA | located in, IEA; ISS PMID:11802169
- Vmn1r228 (vomeronasal 1 receptor 228): is active in, IBA | located in, IEA; ISS PMID:11802169
- Vmn1r229: is active in, IBA | located in, IEA; ISS PMID:11802169
- Vmn1r23: is active in, IBA | located in, IEA; ISS PMID:11802169
- Vmn1r230: is active in, IBA | located in, IEA; ISS PMID:11802169
- Vmn1r231: is active in, IBA | located in, IEA; ISS PMID:11802169
- Vmn1r232: located in, IEA; ISS PMID:11802169
- Vmn1r233: is active in, IBA | located in, IEA; ISS PMID:11802169
- Vmn1r234: is active in, IBA | located in, IEA; ISS PMID:11802169
- Vmn1r235: is active in, IBA | located in, IEA; ISS PMID:11802169
- Vmn1r236: located in, IEA; ISS PMID:11802169
- Vmn1r237: is active in, IBA | located in, IEA; ISS PMID:11802169
- Vmn1r24: is active in, IBA | located in, IEA; ISS PMID:11802169
- Vmn1r26: is active in, IBA | located in, IEA; ISS PMID:11802169
- Vmn1r27: is active in, IBA | located in, IEA; ISS PMID:11802169
- Vmn1r28 (vomeronasal 1 receptor 28): is active in, IBA | located in, IEA; ISS PMID:11802169
- Vmn1r30: is active in, IBA | located in, IEA; ISS PMID:11802169
- Vmn1r32: is active in, IBA | located in, IEA; ISS PMID:11802169
- Vmn1r33: is active in, IBA | located in, IEA; ISS PMID:11802169
- Vmn1r35 (vomeronasal 1 receptor 35): is active in, IBA | located in, IEA; ISS PMID:11802169
- Vmn1r36: is active in, IBA | located in, IEA; ISS PMID:11802169
- Vmn1r38: is active in, IBA | located in, IEA; ISS PMID:11802169
- Vmn1r4: is active in, IBA | located in, IEA; ISS PMID:11802169
- Vmn1r5: located in, IEA; ISS PMID:11802169
- Vmn1r6: is active in, IBA | located in, IEA; ISS PMID:11802169
- Vmn1r66: located in, IEA; ISS PMID:11802169
- Vmn1r67: is active in, IBA | located in, IEA; ISS PMID:11802169
- Vmn1r7 (vomeronasal 1 receptor 7): is active in, IBA | located in, IEA; ISS PMID:11802169
- Vmn1r70: is active in, IBA | located in, IEA; ISS PMID:11802169
- Vmn1r73: is active in, IBA | located in, IEA; ISS PMID:11802169
- Vmn1r74: is active in, IBA | located in, IEA; ISS PMID:11802169
- Vmn1r75: is active in, IBA | located in, IEA; ISS PMID:11802169
- Vmn1r76: is active in, IBA | located in, IEA; ISS PMID:11802169
- Vmn1r78: is active in, IBA | located in, IEA; ISS PMID:11802169
- Vmn1r8: is active in, IBA | located in, IEA; ISS PMID:11802169
- Vmn1r80: is active in, IBA | located in, IEA; ISS PMID:11802169
- Vmn1r81: is active in, IBA | located in, IEA; ISS PMID:11802169
- Vmn1r82 (vomeronasal 1 receptor 82): is active in, IBA | located in, IEA; ISS PMID:11802169
- Vmn1r83: is active in, IBA | located in, IEA; ISS PMID:11802169
- Vmn1r84: is active in, IBA | located in, IEA; ISS PMID:11802169
- Vmn1r87: is active in, IBA | located in, IEA; ISS PMID:11802169
- Vmn1r89: is active in, IBA | located in, IEA; ISS PMID:11802169
- Vmn1r9: located in, IEA; ISS PMID:11802169
- Vpreb1a: located in, IPI with Igll1 PMID:8625987
- Vps4a: located in, NAS PMID:19234443; IEA; ISO
- Vps4b: located in, NAS PMID:19234443
- Vsig1: located in, IDA PMID:21991385; IEA
- Vsig2: located in, ISA PMID:9862345
- Vsir: is active in, IBA | located in, IDA (part of stem cell) PMID:20042595; EXP PMID:21768399; IEA; ISO
- Vstm5: located in, IDA PMID:27683913; IEA
- Vtcn1: located in, EXP PMID:12818165; EXP PMID:12818166; EXP PMID:12920180; IEA
- Vxn: located in, IDA PMID:29518376; IEA
- Wdpcp: colocalizes with, ISS | located in, ISS; IEA
- Wls (wntless WNT ligand secretion mediator): located in, IDA PMID:33324648; ISS; IEA; ISO
- Xk: is active in, IDA PMID:25231987 | located in, IEA; ISO
- Xkr4: is active in, IBA | located in, IDA PMID:25231987; IEA
- Xkr5: is active in, IDA PMID:25231987 | located in, IEA
- Xkr6: is active in, IDA PMID:25231987; IBA | located in, IEA
- Xkr7: is active in, IDA PMID:25231987; IBA | located in, IEA
- Xkr8: is active in, IDA PMID:25231987; IBA; ISO | located in, ISS; IEA; ISO
- Xkr9 (XK related 9): located in, IDA PMID:25231987; IEA
- Yes1: is active in, IBA | located in, IDA PMID:17623777; IEA; ISO
- Ykt6: located in, IEA; ISO; ISS PMID:9211930
- Yrdc (yrdC domain containing (E.coli)): located in, EXP PMID:16024787; IEA
- Zap70: is active in, IBA; ISO | located in, IDA PMID:17028588; IEA; ISO
- Zdhhc19: located in, IDA PMID:34897408; IDA PMID:40030029; IEA
- Zdhhc2: located in, IDA PMID:21343290; IDA PMID:21471008; EXP PMID:28768144; IEA; 1 more
- Zdhhc5: is active in, IBA; ISO | located in, IDA PMID:21820437; EXP PMID:30605677; IEA; ISO
- Znrf2: located in, IEA; ISO PMID:22797923
- Zp2: located in, IDA PMID:17047254; EXP PMID:22472438; IEA
- Zp3: located in, IDA PMID:11417900; IDA PMID:14645511; IDA PMID:19052627; IEA
- Zp3r (zona pellucida 3 receptor): is active in, IBA | located in, IDA PMID:11417900

Genes annotated directly: located in, ISS; IEA; ISO (282):
Aak1 Abca8a Abca8b Abcb1b Abcb6 Ackr2 Acsbg1 Acsl5 Ada Adcy10 Adi1 Adtrp Aig1 Akap19 Alkal2 Amn Appl1 Atf4 Atp5f1a Atraid Atrn BC004004 Bfsp2 Bst2 Cacna1a
Caly Casp1 Catip Ccdc25 Ccdc88a Ccr8 Ccrl2 Cd226 Cd40lg Cdipt Cdk14 Cdk5 Cemip Cib1 Ckap4 Ckb Clasp2 Clec12b Clic1 Clic3 Clic4 Cln3 Comt Copb1 Coq8b
Cptp Cracr2a Cubn Cul1 Cul3 Cyba Cybrd1 Cyp2w1 Dbnl Dcst1 Dcun1d3 Ddx3x Dennd2b Dhh Dio1 Dip2a Dnajb4 Dnajc5 Dnajc9 Duoxa2 Eif4a1 Entpd6 Epgn Esyt1 Esyt2
Esyt3 Fam120a Fam174b Fcgrt Fcrl6 Fgfbp1 Furin Fxyd6 Gab2 Gcsam Gjc1 Glul Gnb2 Golga7b Gphn Gpr143 Gramd2a Grk5 Grn Gsdma Gsdma2 Gsk3b Havcr1 Hfe Htra1
Ighe Ihh Inpp4a Inpp5a Iqgap1 Itgb6 Itgb8 Kars1 Kcna6 Kcnab1 Kcnab2 Kcnb2 Kcnd3 Kcne1 Kcne2 Kcng3 Kcng4 Kcnip4 Kcns3 Krt1 Laptm4b Liph Litaf Ly96 Lysmd3
Madd Magt1 Mapt Marchf2 Mark1 Mark2 Mblac2 Mdga1 Melk Mep1b Mfap3l Miga2 Mtm1 Mucl3 Myh9 Ncs1 Necab2 Nf1 Nkd2 Nlrp10 Nlrp6 Npr3 Numa1 Ogt Orai2
Orai3 Pacc1 Pak1 Pard6b Pdia6 Pgcka1 Phb2 Picalm Pja2 Pkhd1 Pla2g3 Plce1 Plekhh2 Plekhn1 Plekho1 Plvap Pnkd Pnpla2 Ppil2 Ppip5k1 Ppp1r16b Ppp1r9b Ppp3ca Ppp5c Prkacb
Prkar1a Prkar1b Prkcd Prr7 Psd4 Ptov1 Ptprm Ptprn Qrich1 Rab11a Rab22a Rabac1 Raet1e Ralbp1 Rangrf Rasd2 Rell2 Relt Rhbdl2 Rims1 Rnf144a Rnf167 Rpsa Rtn2 Rtn4
Rusc2 Sack1f Scamp5 Scn3b Selenok Selp Serinc2 Serinc5 Sh3bgrl Sigmar1 Slc23a2 Slc2a13 Slc30a10 Slc39a9 Slc44a2 Slc44a5 Slc46a2 Slc68a1 Slc9d1 Slco1c1 Slco4a1 Slitrk2 Slitrk4 Smagp Smurf2
Snx11 Snx32 Spaca4 Sphk1 Spint2 St8sia2 Stk10 Stk32a Sumo1 Svil Svip Swap70 Synj2 Taok3 Tas2r118 Tchp Tgm1 Them4 Thy1 Tlcd3a Tmed10 Tmem106b Tmem117 Tmem151a Tmem184a
Tmem268 Tmem72 Tmem87a Tmem8b Tmem97 Tmigd1 Tmprss12 Tmprss13 Tnfrsf11a Tnfsf10 Tns2 Traf3ip3 Trem1 Trpm3 Tsc22d1 Tulp1 Ube2b Ube2d3 Ubqln1 Unc79 Unc80 Usp12 Usp8 Vhl Vmp1
Wdr54 Wnk2 Wwtr1 Yap1 Zdhhc20 Zdhhc21 Zdhhc4

Genes annotated directly: located in, ISO (387):
H2-M10.2, Rgp1, Myh11, Siglech, Hipk3, Anxa8, Ppia, Knstrn, Mak, Cdan1, Ftcd, Syvn1, Arhgef1, Uap1, H2-Q2, Slc18a2, Coprs, Grip2, Mrpl44, Hif3a, Rassf2, Rilpl1, Flad1, Chmp4b, Lasp1,
Hdac3, Ccdc8, Gldc, Lrrc45, H2-M3, Hcfc2, Parp14, Sh3pxd2a, Pde4d, Enkd1, Gapdhrt2, H2-M10.1, Kntc1, Nmrk2, Gm7592, Nek2, H2-Eb2, Ubqln2, Prc1, Cyp2c38, Suv39h1, Zgpat, Ptpn13, Ppp4c, Wdfy3,
Pkn2, Fbp2, Hip1r, Flnc, Alg10, Adh7, Cgn, BC051665, Hic2, Gpbp1, Ripk4, H2-Q1, Phf7, Ctsf, Pigu, Nlrc4, Cd200r1l, Sppl2a, Rassf3, Bcorl1, Nfkbia, Smg6, Arid4a, Etaa1, Brpf1,
Atxn10, Lzts2, Morf4l2, Cnot2, Sbp, Atp23, Taok1, Klhl7, H2-Q4, H2-Q8, Mrpl58, Nfe2l2, Zyx, Wdr1, Mospd2, Kctd10, Ppp1r12a, H2-Eb1, Bcdin3d, Snx15, Nsd1, Trappc14, Katnip, Cdv3, Sox11,
Katnb1, Frmd7, Prkd3, Ubap1, Csde1, Trak2, Usp29, Nherf2, Mylk, Traf7, Anks1b, Cyp2c39, Sra1, Pafah1b2, Phlpp1, Pramel13, Afap1l2, Klhl41, Ndc1, Pign, Gli1, Nelfe, Arid2, Crtc1, Ptprk,
Kmt2e, Amacr, Epb41l4b, Zeb2, Gmip, Rpgrip1l, Ash2l, Niban1, Slc30a5, Cd302, Arhgef11, Grk4, Atic, Gbp7, Yipf1, Mical3, Ncoa1, Tmco5a, Rab14, Stat2, H2-Q6, Wars2, Cyp2c55, Utp20, Stk16,
Cald1, Nfx1, Ctsm, Mphosph8, Ythdc1, Wdr11, Rrp8, Colq, Arl14ep, Kmt5b, Tdg, Gabarapl1, Dnaaf4, H2-T23, Capn10, Cacna1s, Rif1, Trim36, Klc2, Obsl1, Il36g, Adrm1, Prdx3, Akap12, Xpo6,
Cdca4, Cfap126, Akr1b10, Fhit, Hyls1, Map4, Tent4b, Cd200r4, Akap10, Cnp, Arhgef40, Cast, Cyp2c54, Acin1, Xrcc5, Dpysl2, Il16, Gapdhrt, Mical1, Nubpl, H2-M10.4, Pogz, Fgd5, Mgl2, Trip6,
Cst3, Ankrd45, Tdp1, Kcna10, Borcs5, Zbtb42, Was, Cog3, Rpl36a, Phgdh, Cyp2c37, H2-M2, Paip1, Usp32, H2-Q10, Casp4, Insc, Pygl, Arid1b, Akr1b8, Ddx50, Sirt2, Snupn, Ralgapa2, Akap7,
Filip1, Daam1, Ppp6r3, Sbpl, Tns1, Adh1, Cyp2c29, Blvrb, Synpo, Ldb2, Tshz3, Ctsl, Gfi1b, Nup35, Trim16, Pdlim4, Pdhx, Cc2d1a, Ybx1, Cebpe, Clec10a, Wdr90, Fbln2, Cts3, Metap2,
Herc2, Cpeb3, Sdhb, Ikzf5, Bax, Suclg2, Pla2g4c, Aamp, Ppm1a, Ddx6, Eef2, Wee2, Kir3dl2, Pds5a, Bicd2, Pou2f3, Map4k5, Erf, Lrrfip1, Klf9, Yipf4, Pnisr, Cdk7, Commd4, Aldh3a1,
Arhgdig, Topbp1, Asgr1, Mapk9, Casp7, Ttc12, Ppp1ca, BC016579, Crocc, Mefv, Ube2ql1, Mcemp1, Tcim, Nlrx1, H2-K1, Rnf114, Xrn1, Eif5, Cyp2c40, Haus7, Gm7609, Arfgap2, Ndrg4, Limd1, Hint1,
Bcap31, Phpt1, Gbp3, Eva1a, Hip1, Exo1, Ets2, Crlf3, Naif1, Gbp2, Tm4sf5, Wdr6, Jpt2, Ttll5, Il12b, Itprid2, Cd200r2, Agtpbp1, Naa35, Arhgap18, Atxn3, Oas3, Ckap5, Prrc2a, Mcf2,
Ctsj, Spice1, Pde4b, Cntrl, Srpk1, Erlin2, Aspscr1, Snrnp200, Pawr, Zmat3, Ptcd3, Cd200r3, Nck1, Sdf4, H2-L, Wdr13, S100a16, Akr1b7, Nckipsd, Ubac1, Abtb1, Nmt2, Tacc2, Fut2, Il23a,
Adk, Gca, Samhd1, Cant1, Cip2a, Ppp1r13b, Rab11fip3, Usp21, Stx7, Rab11fip5, Cts8, Fhl1, Ccdc81, Ttll12, Aoc1l3, Ccdc66, Tes, Zfp185, S100a13, Map2, Cyp2c50, Pdyn, Tmem237, Dffa, Mrpl42,
Plscr1l1, Strn3, Fasn, Fbxo45, Dis3l, H2-Q7, Tmed2, Surf2, Pxn, Arhgap45, Dxo, Sntb2

Genes annotated directly: is active in, ISO | located in, ISS; IEA; ISO (22):
Aifm2, Ap2m1, Ccr1, Cd274, Cd86, Ctla4, Entrep1, Fas, Gsdmc, Gsdmc2, Gsdmc3, Gsdmc4, Gsdme, Itch, Itgb2, Itgb3, Lypla1, Mpl, Nod2, Plcg2, Tcra, Tigit

Genes annotated directly: is active in, IBA | located in, ISS; IEA; ISO (283):
Slc7a6, Rasgrp2, Gpr20, Slc16a11, Pkp3, Slc9a7, Pik3c2a, Il10ra, Ntsr1, Pdgfra, Inpp5k, Hsp90ab1, Slc31a2, Rala, Lrrc32, Arhgef18, Parm1, Ralb, Prrg4, Baiap3, Gpr61, Gabrb1, Ffar3, Grik1, Slc5a4b,
Grm7, Chp1, Npsr1, Tspan8, Gpr135, Gpr37, Plppr1, Slc9a1, Pkp4, Galr1, Tm7sf3, Rnf43, Gucy2c, Slc30a8, Itm2b, Pla2r1, Kcnk16, Slc16a12, Tmem88, Cnga1, Gabrd, Crhr1, Arl4a, Frmd6, Bdkrb2,
Arl4d, Tmem170b, Gabra5, Arhgef39, Gpr88, Gpr34, Dock5, Cnst, Frmpd1, Rhoj, Actn1, Nox4, Rapgef2, Tlcd2, Lrrc8e, Fgfr3, Lancl2, Ano4, Atp2c2, Slc20a2, Elapor1, D130043K22Rik, Psca, Atp1a3, Ptchd1,
Slc39a1, Fgfr4, Pi4k2a, Cask, Slc24a1, Trpm6, Entpd8, Opn1mw, Lamp2, Fpr2, Slc10a7, Aoc1, Slc9a5, Add3, Grin3a, Pstpip1, Pllp, Ankrd13a, Daglb, Gpr62, Prrg2, F2r, Rhov, Il18rap, Lrrc8b,
Abcg4, Opn5, Agtr1b, Epcam, Slc10a4, Tmem150b, Gpr84, Fap, Krit1, Rhou, Kcnj12, Fchsd2, Itsn1, Slc28a1, Grm6, Anxa13, Rell1, Cfap95, Slc7a4, Mpz, Atp8b2, Dnm1, Ca9, Osbpl2, Slc2a7,
Adrb1, Veph1, Slc41a2, Smim1, Cpne1, Ttc7b, Emb, Pdgfrb, Slc35g2, Trpm1, Nalf1, Scn4b, Cdc42se2, Ccny, Ca2, Ifitm2, Plp1, Rtn4rl2, Arl4c, Scube1, Phlda3, Gabra6, Kcnj1, Gria4, Rem2,
Mpp3, Shc1, Mark3, Susd3, Arap1, Cmklr1, Ankrd13b, Pmp22, Chrna5, Mcoln1, Minar1, Tmem150a, Tmem131l, Trpv3, Chrna2, Mme, Pik3cg, Pigr, Slc22a12, Syt3, Mertk, Hcrtr2, Dusp15, Cd163, Enpp7,
Cd33, Dock4, Nox1, Cpne7, Sdcbp2, Carmil3, Amer1, Sdcbp, Rab35, Rab5b, Abcc10, Cdc50b, Lrrc15, Kcnj15, Adgrl1, Cldn15, Cd151, Rho, C5ar2, Slitrk6, Znrf3, Nalcn, Plxnb1, Fcho1, Gria3,
Plekha1, Cd37, Susd2, Dmtn, Cmtm6, Plpp2, Tesc, Gabrg3, Acsl4, Gabrb2, Plscr4, Tbc1d24, Opn1sw, Atp11c, Il1rapl1, Igsf23, Npc1l1, Ms4a1, Slc41a1, Kcnk13, Trpc5, Entpd1, Ifitm1, Homer2, Dpep1,
Slc29a3, Cttn, Ednrb, Atp9a, Gpr22, Uts2r, Nectin4, Nkg7, Tspan5, Lgr5, Cdhr3, Stim2, Atp10a, Grm1, Xpr1, Mall, Slc4a11, Prokr2, Cd63, Vapa, Ca12, Carmil2, Snx18, Dcbld2, Slc22a15,
Cpne3, Gabrp, Oprl1, Rap1b, Cyth4, Pi4k2b, Slc16a7, Rnf34, Gpr31b, Amer2, Trabd2b, Cerk, Slc16a9, Rab13, Hsp90aa1, Ankrd13d, Abcg1, Frmd8, Ambp, Hycc1, Clcn5, Clcn1, Slc24a2, Slc6a5, Gpr183,
Bst1, Carmil1, Acap2, Calcr, Hcrtr1, Tlcd1, Iyd, Itm2c

Genes annotated directly: located in, IEA (526):
1810055G02Rik, 4930544G11Rik, Abca9, Abhd6, Ackr4, Adam11, Adam23, Adam33, Ajuba, Amigo2, Apc2, Aplp2, Arap3, Arhgap10, Arhgap25, Arhgef28, Arhgef9, Art2b, Art3, Art4, Atp13a5, Atrnl1, AU040320, Btc, Cabp7,
Cacna1i, Cacng4, Cacng8, Cadm4, Camkv, Cap1, Cap2, Caprin2, Catsper2, Cd200, Cd52, Cdcp1, Cdh10, Cdh12, Cdh18, Cdh20, Cdh22, Cdh24, Cdh7, Cdh9, Chic1, Chrdl1, Cldn25, Cldn34b2, Cldn34b3,
Cldn34b4, Cldn34c1, Cldnd1, Clic6, Clmp, Clns1a, Cntfr, Cntn3, Cntn4, Crk, Crlf2, Ctnnal1, Cxcr1, Cxcr5, Cxcr6, Cystm1, Dchs1, Dchs2, Dcstamp, Dlg5, Dlgap1, Dlgap2, Dlgap3, Dnaja3, Dok7,
Dppa1, Dst, Dync2h1, Enpp4, Epb42, Etv5, Eva1c, Ewsr1, Faim2, Farp1, Fcrl2, Fez1, Fimp1, Flt3l, Fmn1, Frs3, Fxyd1, Fxyd3, Gja10, Gja4, Gja6, Gjb3, Gjb5, Gjb6, Gjc3,
Gjd2, Gjd3, Glipr1l1, Glycam1, Gm1096, Gm20730, Gm34531, Gm63953, Gm63964, Gna12, Gng10, Gng11, Gng12, Gng14, Gng3, Gng4, Gng5, Gng5c, Gng7, Gng8, Gngt2, Gpam, Gpc2, Gpc4, Gpr107,
Gpr153, Gpr161, Gpr162, Gpr26, Gpr45, Gpr82, Grid2ip, Heg1, Ift122, Ighg1, Ighg2a, Ighg2b, Ighv10-1, Ighv10-3, Ighv5-15, Ighv9-1, Ighv9-2, Ighv9-3, Ighv9-4, Igkv1-110, Igkv1-117, Igkv1-122, Igkv1-131, Igkv1-132, Igkv1-133,
Igkv1-135, Igkv1-35, Igkv1-99, Igkv18-36, Igkv2-109, Igkv2-137, Igkv3-1, Igkv3-10, Igkv3-12, Igkv3-2, Igkv3-3, Igkv3-4, Igkv3-5, Igkv3-7, Igkv3-9, Igkv5-37, Igkv5-39, Igkv5-43, Igkv5-45, Igkv5-48, Igsf9, Il2ra, Il31ra, Ipcef1, Islr2,
Itgb7, Izumo3, Kcng2, Kcnh6, Kcnv2, Klb, Klra17, Klrc3, Laptm4a, Lgals9, Lime1, Lims1, Lims2, Lpar5, Lpcat1, Lpcat2, Lrig3, Lrrc38, Lrrc55, Lrrk1, Lrrtm2, Lsmem2, Lsp1, Ltap1, Ly6d,
Ly6g6c, Ly6g6d, Ly6g6f, Ly6m, Lypd1, Lypd2, Lypd4, Lypd6b, Lypd8, Lzts1, Madcam1, Maged1, Magi3, Megf11, Mfap3, Mib1, Mmp17, Mmp19, Mtus1, Muc13, Mylip, Naaladl2, Nceh1, Nckap1, Necap1,
Necap2, Neto2, Nfam1, Nkain3, Nkain4, Nkd1, Nme7, Nrg2, Nrg3, Nrg4, Nsmf, Omg, Or10a5, Or10aa1, Or10aa3, Or10ak12, Or10al5, Or10h1b, Or10j27, Or10j3, Or10j3b, Or10j7, Or10k2, Or10x1, Or10x4,
Or11g1, Or11g2, Or11g24, Or11g25, Or11g26, Or11g27, Or11g7, Or11h23, Or11h4, Or11h4b, Or11h6, Or11h7, Or11j4, Or12d12, Or12d13, Or12d15, Or12d17, Or12d2, Or12j2, Or12j3, Or12j4, Or12j5, Or13a1, Or13g1, Or13p8,
Or14c46, Or14j1, Or14j9, Or1d2, Or1e1c, Or1r1, Or1s2, Or2ag2b, Or2h2, Or2i1, Or2j6, Or2m13, Or2r2, Or2t29, Or2y1g, Or4c29, Or4d6, Or4e1, Or4e5, Or4k15, Or4k15b, Or4n4b, Or4p19, Or4q3, Or51ac3,
Or51q1, Or52ae9, Or52h7, Or52l1, Or56a3b, Or56a5, Or5au1, Or5b121, Or5b94, Or5d18, Or5e1, Or5o1, Or5v1, Or5w13, Or6c217, Or6k14, Or6k2, Or6k4, Or6n2, Or6z1, Or6z3, Or6z5, Or6z6, Or6z7, Or8k17,
Or8s10, Or8s5, Or9a2, Or9a4, Or9a7, Or9g20, P2ry10b, P4hb, Palm3, Paqr5, Paqr6, Paqr9, Pard6g, Parvg, Pcdha1, Pcdha11, Pcdha12, Pcdha2, Pcdha3, Pcdha5, Pcdha6, Pcdha8, Pcdhac1, Pcdhac2, Pcdhb1,
Pcdhb13, Pcdhb15, Pcdhb16, Pcdhb17, Pcdhb19, Pcdhb2, Pcdhb20, Pcdhb21, Pcdhb22, Pcdhb3, Pcdhb4, Pcdhb5, Pcdhb7, Pcdhga1, Pcdhga10, Pcdhga11, Pcdhga2, Pcdhga3, Pcdhga5, Pcdhga6, Pcdhga7, Pcdhga8, Pcdhga9, Pcdhgb1, Pcdhgb4,
Pcdhgb5, Pcdhgb6, Pcdhgb7, Pcdhgc4, Pcdhgc5, Pgr15l, Phka1, Phka2, Phkb, Pitpnm1, Pitpnm2, Pla2g2f, Pla2g5, Pld6, Podxl2, Ppp1r16a, Prkd2, Prss21, Prss30, Ptn, Ptp4a2, Ptp4a3, Ptpn3, Ptprg, Ptpru,
Pttg1ip, Rab11fip2, Rab15, Rab19, Rab28, Rab2b, Rab33a, Rab38, Rab39a, Rab44, Rab9b, Rasa2, Rasd1, Rasl10a, Rasl10b, Rbsn, Reln, Rer1, Rftn2, Rhpn2, Rimbp2, S100a8, Samt2, Samt2b, Samt4,
Sez6l, Sez6l2, Sgk1, Sh2d2a, Shb, Slc17a1, Slc17a2, Slc17a4, Slc17a7, Slc22a26, Slc22a29, Slc22a30, Slc23a4, Slc61a1, Slc6a17, Slco4c1, Slco6d1, Smap1, Smim9, Ssna1, Syna, Synb, Syne2, Syngap1, Tas2r121,
Tax1bp3, Tecta, Tectb, Tgfa, Tgoln1, Tgoln2, Tmem102, Tmem219, Tmem240, Tmem25, Tnfrsf18, Tnfrsf23, Tnfrsf9, Tnfsf11, Tnfsf12, Tnfsf18, Trav13-1, Trav13-2, Trav13-4-dv7, Trav13-5, Trav13d-1, Trav13d-4, Trav13n-1, Trav13n-4, Trav15-1-dv6-1,
Trav15-2-dv6-2, Trav15d-1-dv6d-1, Trav15n-1, Trav16d-dv11, Trav16n, Trav18, Trav2, Trav21-dv12, Trav4-2, Trav4-3, Trav4-4-dv10, Trav8-1, Trav8d-1, Trav8d-2, Trav8n-2, Trdv1, Trdv2-1, Trdv2-2, Treml2, Treml4, Trgv7, Trp53i13, Ubl3, Umodl1, Upk2,
Upk3b, Vegfa, Vmn1r11, Vmn1r15, Vmn1r171, Vmn1r172, Vmn1r180, Vmn1r181, Vmn1r56, Vmn1r63, Vmn1r65, Vmn2r-ps158, Vmn2r120, Vmn2r42, Vmn2r43, Vmn2r81, Vnn1, Vnn3, Vstm4, Wdr19, Wtip, Xcr1, Xkrx, Yipf3, Zdhhc12,
Zmynd19

Genes annotated directly: is active in, IBA (456):
1700028J19Rik, A1bg, Abhd13, Abhd17c, Abl1, Abl2, Acap1, Acbd6, Ace3, Ackr1, Acsl3, Actn3, Actn4, Adam18, Adam1a, Adam1b, Adam2, Adam20, Adam21, Adam24, Adam25, Adam26a, Adam26b, Adam29, Adam32,
Adam34l, Adam39, Adam5, Adam6b, Adgra1, Adgra3, Adgrf2, Adgrf3, Adgrf4, Adgrg4, Adgrg7, Adgrl2, Ajm1, Aldh3b2, Alox12e, Amot, Amotl1, Amotl2, Amph, Anxa10, Anxa11, Anxa6, Anxa9, Apba1, Apba2,
Apba3, Aqp12, Arf1, Arf2, Arf3, Arhgap12, Arhgap27, Arhgap44, Arl11, Arl14, Arrdc5, Asap3, Atp10b, Atp11b, Atp2c1, Atp6v1b1, Atp7b, Atp8b3, Atp8b5, Atp9b, Axin2, Bche, Bin1, C4bp, Ca14,
Cblc, Ccdc141, Cd300lg, Cdc50c, Ceacam10, Ceacam18, Ceacam20, Chad, Chrna6, Cklf, Clca1, Clca3b, Clcn4, Clcnka, Clcnkb, Cldnd2, Clec1a, Clint1, Cmtm2a, Cmtm2b, Cmtm3, Cmtm4, Cmtm5, Cmtm7, Cmtm8,
Cngb1, Cntnap2, Cntnap3, Cntnap5a, Cntnap5b, Cntnap5c, Coro2a, Coro2b, Coro6, Coro7, Cp, Cpn2, Cpne4, Cpne5, Cpne8, Cpne9, Crb2, Csnk1g1, Csnk1g2, Csnk1g3, Cspg4b, Ctnnd2, Deptor, Dgkg, Dgki,
Dnm3, Dock1, Dock2, Dock3, Dpep2, Dtnb, Eef1ece2, Egflam, Ehbp1l1, Elfn1, Elfn2, Enthd1, Epn2, Epn3, Eps8, Eps8l1, Eps8l2, Eps8l3, Evl, F3, Fchsd1, Fpr-rs6, Frk, Frmpd2, Garnl3,
Gas7, Gm14137, Gm30083, Gm36864, Gpr157, Gprin2, Gprin3, Grap, Grid1, Grtp1, Gsg1, Gsg1l2, Gucy2e, Heph, Hephl1, Hmcn1, Hmcn2, Hmox1, Ifnlr1, Igf2r, Iglon5, Igsf1, Igsf21, Il10rb, Il18r1,
Il1rapl2, Il1rl2, Il20rb, Il22ra2, Inhca, Insrr, Iqschfp, Irak1, Irak2, Irak3, Irak4, Itfg1, Itk, Itm2a, Itpr1, Itsn2, Kcnh4, Kcnh5, Kcnj14, Kcnj3, Kcnj5, Kcnj6, Kcnj8, Kcnj9, Kcnk6,
Klrb1, Kremen2, Lama4, Lhfpl3, Lhfpl4, Lim2, Limd2, Lingo2, Lingo3, Lingo4, Llgl1, Llgl2, Lmbr1, Lrp10, Lrp13, Lrp1b, Lrp3, Lrrc17, Lrrc24, Lrrc3, Lrrc3b, Lrrc3c, Lrrc4, Lrrc4b, Lrrc4c,
Lrrc78, Lrrn1, Lrrn3, Ltf, Ly6g6g, Ly75, Mansc4, Matk, Met, Mfsd12, Micall1, Mmel1, Mpp2, Mpp4, Mpp7, Mpzl3, Ms4a10, Ms4a12, Ms4a13, Ms4a14, Ms4a15, Ms4a18, Ms4a3, Ms4a4d, Ms4a6b,
Ms4a6c, Ms4a6d, Ms4a7, Mycbp2, Myo1a, Myo1d, Myo1e, Myo1h, Myot, Mypn, Nalf2, Nos2, Npr1, Nrxn2, Nrxn3, Odf4, Or4a75, Or4c123, Or4c52, Or4d2, Or4d2b, Or4d5, Or52ac1, Or52e2, Or52m1,
Or52m2, Or52s6, Or52w1, Osbp, Osbp2, Osbpl1a, Patj, Pdzd7, Pik3c2g, Pik3ca, Pik3cb, Pik3cd, Pip5kl1, Pld1, Plek, Plppr2, Plppr3, Plscr5, Plxnc1, Pmel, Prickle1, Prickle2, Prph, Prph2, Prss47,
Prss52, Psg22, Pstpip2, Ptpn5, Rab12, Rab17, Rab20, Rac2, Ralgds, Rap1gap, Rapgef4, Rapgef5, Rapgefl1, Rasgef1b, Rasgef1c, Rasgrf1, Rasl12, Rem1, Reps2, Rerg, Rgl1, Rgl3, Rgs11, Rgs12, Rgs9,
Rheb, Rhebl1, Rhobtb1, Rhobtb2, Rnd2, Rnd3, Rnh1, Rom1, Rrh, Samd8, Samt1d, Schip1, Scube2, Sema3a, Sema3b, Sema3c, Sema3d, Sema3e, Sema3f, Sema3g, Sema4c, Sema5a, Sema5b, Sh2b1, Sh2b3,
Sh3bp1, Shc2, Shc3, Shc4, Sidt1, Sigirr, Siglece, Sirpb1b, Sla, Slc10a2, Slc10a3, Slc10a5, Slc10a6, Slc13a2, Slc16a6, Slc22a14, Slc22a22, Slc22a23, Slc22a4, Slc26a10, Slc27a3, Slc30a3, Slc4a5, Slc5a10, Slc5a8,
Slc6a16, Slc6a21, Slc6a7, Slc7a7, Slc9a2, Slc9a4, Slc9a8, Slc9c1, Slurp2, Snap29, Snap47, Snx33, Sorbs3, Sos1, Sos2, Spart, Spta1, Sptbn5, Srms, Stau2, Stx17, Svop, Svopl, Syt10, Syt12,
Syt15, Syt17, Syt9, Sytl5, Tbc1d2b, Tcaf3, Thsd7b, Tlr11, Tlr12, Tlr13, Tlr8, Tmem116, Tmem130, Tmem202, Tmem278, Tmigd3, Tnk1, Tpbgl, Trbv12-1, Trbv12-2, Trbv13-1, Trbv13-2, Trbv13-3, Trbv14, Trbv15,
Trbv16, Trbv17, Trbv19, Trbv2, Trbv20, Trbv21, Trbv23, Trbv26, Trbv3, Trbv30, Trbv4, Trbv5, Trf, Tril, Trim23, Tsku, Tspan11, Tspan18, Tspan3, Tspan32, Tspan6, Tspan7, Unc13c, Unc5cl, Upk3a,
Vamp1, Vamp9, Vapb, Vsig10l2, Wasl, Whrn

Genes annotated directly: located in, TAS; IEA (28):
- Cd99l2 (CD99 antigen-like 2)
- Cdh23 (cadherin related 23 (otocadherin))
- Gng2 (guanine nucleotide binding protein (G protein), gamma 2)
- Rtp2 (receptor transporter protein 2)
- Or11a4 (olfactory receptor family 11 subfamily A member 4)
- Cfc1 (cryptic, EGF-CFC family member 1)
- Ntn4 (netrin 4)
- Chl1 (cell adhesion molecule L1-like)
- Shh (sonic hedgehog signaling molecule)
- Cacnb1 (calcium channel, voltage-dependent, beta 1 subunit)
- Rtp1 (receptor transporter protein 1)
- Capns1 (calpain, small subunit 1)
- Capns2 (calpain, small subunit 2)
- Itgb5 (integrin beta 5)
- Kcnq4 (potassium voltage-gated channel, subfamily Q, member 4)
- Csf3r (colony stimulating factor 3 receptor)
- Or6k6 (olfactory receptor family 6 subfamily K member 6)
- Cacna1f (calcium channel, voltage-dependent, alpha 1F subunit)
- Col23a1 (collagen, type XXIII, alpha 1)
- Notch4 (notch 4)
- Cdh19 (cadherin 19, type 2)
- Robo3 (roundabout guidance receptor 3)
- Klra4 (killer cell lectin-like receptor, subfamily A, member 4)
- Klrg1 (killer cell lectin-like receptor subfamily G, member 1)
- Gna13 (guanine nucleotide binding protein, alpha 13)
- Scarf1 (scavenger receptor class F, member 1)
- Disp2 (dispatched RND transporter family member 2)
- Gng13 (guanine nucleotide binding protein (G protein), gamma 13)

Genes annotated directly: is active in, IBA | located in, IEA (1405):
Or5k16, Or4f60, Or5p76, Npy6r, Or10p21, Or5w17, Or5b113, Vmn1r85, Or4n5, Or6c213, Or5p80, Or10z1, Or2b2, Or8d1b, Or2ag16, Or51a5, Or2y15, Ly6c1, Or10q12, Vmn2r9, Or1x2, Vmn2r21, Or2h15, Or8b4, Pcdhb14,
Or5b105, Or9m1, Vmn2r118, Galr2, Or5w15, Or2a51, Or8b12, Or5d46, Or10al6, Or12e8, Or8c17, Or5b116, Or8c10, Or51p1, Or4c121, Tas1r1, Or56b35, Or13f5, Vmn2r34, Vmn1r51, Or5d44, Mc3r, Or5g23, Or52ab2, Vmn1r61,
Rap1gap2, Gpr152, Tmc5, Or4c117, Or8u10, Or52k2, Or5p54, Or6c208, Or51h1, Cd300ld3, Or6c65, Or5bw2, Or2b6, Or3a1d, Or8w1, Or5b95, Or5p67, Or52n20, Or5g9, Or4a77, Vmn2r61, Or5p59, Or8g52, Or10v9, Vmn1r122,
Or2ab1, Or5h18, Or14c44, Or2a12, Or2m12, Prickle3, Or2n1c, Or9s15, Or5p66, Or52n3, Or5w8, Vmn2r47, Nradd, Vmn1r40, Lrig2, Or5m10b, Or5b123, Slc6a15, Or4b13, Vmn2r58, Or52r1, Or10al4, Or56a3, Or10b1, Or1e21,
Or2a14, Or6c5, Or10u3, Or8j3c, Dytn, Or10d1c, Or5d38, Or4c116, Vmn2r69, Vmn1r14, Or10ak8, Or5p70, Or11i1, Or5p81, Or52e18, Or9s13, Or8s2, Vmn2r108, Or5p78, Or14j7, Or5an6, Alppl2, Antxrl, Or51ah3, Or5c1,
Or51f23b, Vmn2r24, Or2n1, Or52j3, Vmn1r94, Or4f47, Vmn1r114, Or52i2, Or8k25, Gpr87, Or4s2b, Cldn34c6, Or5m3b, Or5h25, Or7g18, Or2t45, Pcdhb9, Or51r1, Or4c3, Or8h8, Vmn2r35, Gpr101, Or10al7, Or52z13, F2rl2,
Or4b1, Vmn2r52, Or6p1, Or52d13, Or2a57, Or5ac19, Or5w11, Or10ag57, Or10a3, Or51a24, Ly6c2, Or8k35, Rxfp2, Or13a17, Or10q1b, Or4c10, Or8k21, Vmn1r39, Rasgrf2, P2ry10, Or5d16, Jph4, Pcdhb11, Or9k2, Vmn2r59

Identifier: GO:0005886
Synonyms: cell membrane; cellular membrane; cytoplasmic membrane; plasmalemma
Parent terms: is a membrane; part of cell periphery
Child terms with annotated genes: cornified envelope (66); immunological synapse (53); phagocytic cup (35); external side of plasma membrane (490); cytoplasmic side of plasma membrane (183); lateral plasma membrane (82); extrinsic component of plasma membrane (131); leading edge membrane (212); cell trailing edge membrane (2); growth cone membrane (9); sarcolemma (186); cell body membrane (41); tetraspanin-enriched microdomain (10); sperm plasma membrane (24); plasma membrane region (1599); plasma membrane protein complex (658); apical plasma membrane urothelial plaque (4)
